PDP1 (Homo sapiens): relations recorded in curated interaction databases

PDP1 interacts with AARS2 (BioGRID) [PMID 34079125]; ACAT1 (BioGRID) [PMID 24486017]; ACO2 (BioGRID) [PMID 31536960]; ADIPOQ (BioGRID) [PMID 33961781]; AK2 (BioGRID) [PMID 31536960]; ALAS1 (BioGRID) [PMID 33961781]; ARCN1 (BioGRID) [PMID 31536960]; BMP4 (IntAct/BioGRID) [PMID 28514442, 33961781]; C1QC (BioGRID) [PMID 33961781]; C1orf198 (BioGRID) [PMID 31536960]; CBFA2T2 (IntAct/BioGRID) [PMID 25416956]; CCNO (HPRD) [PMID 14527413]; CHST7 (BioGRID) [PMID 33961781]; CLEC18A (BioGRID) [PMID 26186194]; CLIC1 (BioGRID) [PMID 31536960]; CLIC4 (BioGRID) [PMID 31536960]; CMPK1 (BioGRID) [PMID 31536960]; COG2 (BioGRID) [PMID 35831314]; CORO1C (IntAct/BioGRID) [PMID 27880917]; CS (BioGRID) [PMID 34079125]; DBT (BioGRID) [PMID 33961781]; DCP2 (HPRD) [PMID 14527413]; DDAH1 (BioGRID) [PMID 31536960]; DDAH2 (BioGRID) [PMID 31536960]; DISC1 (IntAct) [PMID 31413325].
PDP1 interacts with DLL3 (BioGRID) [PMID 33961781]; EGFR (BioGRID) [PMID 24486017]; ENO1 (BioGRID) [PMID 31536960]; ERCC3 (BioGRID) [PMID 35831314]; EXOSC2 (HPRD) [PMID 14527413]; EXOSC4 (HPRD) [PMID 14527413]; FAM24B (BioGRID) [PMID 33961781]; FEN1 (BioGRID) [PMID 31536960]; FGFR1 (BioGRID) [PMID 24486017]; GATD3 (BioGRID) [PMID 31536960]; GCSH (BioGRID) [PMID 31536960]; GRHPR (BioGRID) [PMID 31536960]; HARS2 (BioGRID) [PMID 33961781]; HDHD3 (BioGRID) [PMID 31536960]; HERC4 (BioGRID) [PMID 35831314]; HIF1A (BioGRID) [PMID 27320910]; HINT1 (BioGRID) [PMID 31536960]; HINT2 (BioGRID) [PMID 31536960]; HSPA8 (BioGRID) [PMID 32687490]; IDH2 (BioGRID) [PMID 31536960]; IGFL3 (BioGRID) [PMID 33961781]; IL25 (BioGRID) [PMID 33961781]; ILF2 (BioGRID) [PMID 35831314]; ILF3 (BioGRID) [PMID 35831314]; INCA1 (IntAct/BioGRID) [PMID 32296183].
PDP1 interacts with KCTD12 (BioGRID) [PMID 35831314]; KRTAP6-2 (IntAct/BioGRID) [PMID 32296183]; LACTB2 (BioGRID) [PMID 31536960]; LARS2 (BioGRID) [PMID 33961781]; LATS2 (BioGRID) [PMID 33961781]; LOX (BioGRID) [PMID 33961781]; MEOX2 (BioGRID) [PMID 32296183]; MPST (BioGRID) [PMID 31536960]; MRPL37 (IntAct/BioGRID) [PMID 26186194, 28514442, 33961781]; MTMR14 (IntAct/BioGRID) [PMID 28514442]; NDUFA9 (BioGRID) [PMID 33961781]; NDUFAB1 (BioGRID) [PMID 31536960]; NENF (BioGRID) [PMID 31536960]; NOS2 (BioGRID) [PMID 31536960]; NR3C1 (BioGRID) [PMID 35124280]; OGT (BioGRID) [PMID 32994395]; PAK1 (IntAct/BioGRID) [PMID 31980649]; PARK7 (BioGRID) [PMID 31536960]; PARN (HPRD) [PMID 14527413]; PCGF2 (IntAct/BioGRID) [PMID 28514442, 33961781]; PDHA1 (IntAct/BioGRID/HPRD) [PMID 7782287, 24486017, 34079125]; PDK1 (IntAct/BioGRID) [PMID 29568061]; PDPR (IntAct/BioGRID) [PMID 27880917, 33961781]; PGLS (BioGRID) [PMID 31536960]; PKP3 (BioGRID) [PMID 33961781].
PDP1 interacts with PLD2 (BioGRID) [PMID 33961781]; PLEKHG5 (IntAct/BioGRID) [PMID 28514442, 33961781]; PMPCA (IntAct/BioGRID) [PMID 27880917]; PMPCB (IntAct/BioGRID) [PMID 27880917]; PNOC (BioGRID) [PMID 33961781]; PPA2 (BioGRID) [PMID 31536960]; PRDX1 (BioGRID) [PMID 31536960]; PRDX6 (BioGRID) [PMID 31536960]; PRKCD (BioGRID/HPRD) [PMID 11577086]; PRKN (BioGRID) [PMID 35256949, 35509820]; RAB11FIP5 (BioGRID) [PMID 31536960]; RAB40C (BioGRID) [PMID 33961781]; RHOA (IntAct/BioGRID) [PMID 31980649]; RHOG (BioGRID) [PMID 31871319]; SAMD4A (IntAct/BioGRID) [PMID 28514442]; SAMD4B (IntAct/BioGRID) [PMID 28514442, 33961781]; SDHA (IntAct/BioGRID) [PMID 28514442, 33961781]; SEC24C (BioGRID) [PMID 35831314]; SIRT3 (BioGRID) [PMID 24486017]; SIRT4 (IntAct) [PMID 25525879]; SNUPN (IntAct/BioGRID) [PMID 26186194, 28514442, 33961781]; SOD1 (BioGRID) [PMID 31536960]; SPRED2 (IntAct/BioGRID) [PMID 28514442, 33961781]; SPTAN1 (IntAct/BioGRID) [PMID 27880917]; SPTBN1 (IntAct/BioGRID) [PMID 27880917].
PDP1 interacts with TFAP2D (BioGRID) [PMID 33961781]; TOP3A (BioGRID) [PMID 33961781]; TPT1 (BioGRID) [PMID 35831314]; TRIM67 (BioGRID) [PMID 36215168]; TRMT1 (IntAct/BioGRID) [PMID 28514442]; UCHL1 (BioGRID) [PMID 31536960]; UNC45A (BioGRID) [PMID 35831314]; UPF1 (HPRD) [PMID 14527413]; UPF2 (HPRD) [PMID 14527413]; UPF3B (HPRD) [PMID 14527413]; WDR44 (IntAct/BioGRID) [PMID 28514442]; WRN (BioGRID) [PMID 33961781].
PDP1 is affected by magnesium(2+) (IntAct) [PMID 6293549, 14681455, 31392110].
PDP1 is in a complex with PDPR (IntAct) [PMID 6293549, 14681455, 31392110].